Organism: Homo sapiens
Source: MSigDB 2026.2.Hs, GO biological process

Members (38):
- ADAT2 (adenosine deaminase tRNA specific 2)
- ADAT3 (adenosine deaminase tRNA specific 3)
- ADGRG1 (adhesion G protein-coupled receptor G1)
- ARL13B (ARF like GTPase 13B)
- CDK5R1 (cyclin dependent kinase 5 regulatory subunit 1)
- COL3A1 (collagen type III alpha 1 chain)
- CXCL12 (C-X-C motif chemokine ligand 12)
- DAB1 (DAB adaptor protein 1)
- DAB2IP (DAB2 interacting protein)
- DISC1 (DISC1 scaffold protein)
- DIXDC1 (DIX domain containing 1)
- DRD1 (dopamine receptor D1)
- DRD2 (dopamine receptor D2)
- EFHC1 (EF-hand domain containing 1)
- FGF13 (fibroblast growth factor 13)
- FOXB1 (forkhead box B1)
- HTR6 (5-hydroxytryptamine receptor 6)
- LAMB1 (laminin subunit beta 1)
- LHX6 (LIM homeobox 6)
- LRP8 (LDL receptor related protein 8)
- LRRK2 (leucine rich repeat kinase 2)
- MBOAT7 (membrane bound acylglycerophosphatidylinositol O-acyltransferase MBOAT7)
- NDEL1 (nudE neurodevelopment protein 1 like 1)
- OGDH (oxoglutarate dehydrogenase)
- P2RY12 (purinergic receptor P2Y12)
- PAFAH1B1 (platelet activating factor acetylhydrolase 1b regulatory subunit 1)
- PEX13 (peroxisomal biogenesis factor 13)
- RELN (reelin)
- ROBO1 (roundabout guidance receptor 1)
- RTN4 (reticulon 4)
- SLIT2 (slit guidance ligand 2)
- SOCS7 (suppressor of cytokine signaling 7)
- SRGAP2 (SLIT-ROBO Rho GTPase activating protein 2)
- SRGAP2C (SLIT-ROBO Rho GTPase activating protein 2C)
- SUN1 (Sad1 and UNC84 domain containing 1)
- SUN2 (Sad1 and UNC84 domain containing 2)
- TYRO3 (TYRO3 protein tyrosine kinase)
- ZMIZ1 (zinc finger MIZ-type containing 1)

Gene list: GOBP_FOREBRAIN_CELL_MIGRATION
forebrain cell migration
Exact source: GO:0021885
